Compound: PD174887
Species: Homo sapiens
Database: Probes & Drugs

Targets (15):
- PDE6H (phosphodiesterase 6H): biochemical pActivity 6.13
- PDE4C (phosphodiesterase 4C): biochemical pActivity 5.32
- PDE4A (phosphodiesterase 4A): biochemical pActivity 5.32
- PDE10A (phosphodiesterase 10A): biochemical pActivity 8.01
- PDE6D (phosphodiesterase 6D): biochemical pActivity 6.13
- PDE3A (phosphodiesterase 3A): biochemical pActivity 5.74
- PDE5A (phosphodiesterase 5A): biochemical pActivity 6.15
- PDE6C (phosphodiesterase 6C): biochemical pActivity 6.13
- PDE4D (phosphodiesterase 4D): biochemical pActivity 5.32
- PDE6A (phosphodiesterase 6A): biochemical pActivity 6.13
- PDE4B (phosphodiesterase 4B): biochemical pActivity 5.32
- PDE2A (phosphodiesterase 2A): biochemical pActivity 8.52
- PDE3B (phosphodiesterase 3B): biochemical pActivity 5.74
- PDE6B (phosphodiesterase 6B): biochemical pActivity 6.13
- PDE6G (phosphodiesterase 6G): biochemical pActivity 6.13
